translesion synthesis
Candida dubliniensis CD36, Gene Ontology annotations

The replication of damaged DNA by synthesis across a lesion in the template strand; a specialized DNA polymerase or replication complex inserts a defined nucleotide across from the lesion which allows DNA synthesis to continue beyond the lesion. This process can be mutagenic depending on the damaged nucleotide and the inserted nucleotide.

Identifier: GO:0019985
Synonyms: bypass DNA synthesis
Parent terms: is a DNA damage tolerance; is a DNA synthesis involved in DNA replication
Child terms with annotated genes: error-prone translesion synthesis (1)
Aspect: biological process
Evidence codes: IEA electronic annotation

Genes annotated directly (2):
- RAD32 (DNA-directed DNA polymerase eta): acts upstream of or within, IEA
- REV3 (Rev3p): acts upstream of or within, IEA

Further genes annotated to more specific terms (1):
POL30
